Organism: Homo sapiens
Source: Enrichr library ChEA 2022
Set type: target genes near binding peaks of a transcription factor in ChIP experiments
Resource: https://maayanlab.cloud/chea3/

Genes (1650):
ABCC1, ABCC2, ABCC3, ABCD1, ABHD14A, ABR, ACAP3, ACBD5, ACE, ACER3, ACOT7, ACTA2, ACTB, ADAM11, ADAM15, ADAMTS4, ADAMTS9, ADAMTSL4, ADCY8, ADD3, ADO, ADRB1, AGAP2, AGBL2, AGL,
AGMAT, AGRN, AGTRAP, AHCTF1, AHDC1, AHNAK, AIFM2, AK2, AK5, AKAP1, AKR7A2, AKR7A3, ALDH3A1, ALDH7A1, ALKBH7, ALOX15, ALPL, AMBRA1, AMHR2, AMMECR1L, AMN, AMPD3, AMT, ANKRD2, ANKRD26,
ANKRD34A, ANKRD9, ANO2, ANP32A, ANP32E, ANXA11, ANXA9, AOC2, AP2M1, APOA1, APOE, APOLD1, AQP11, ARF1, ARHGAP11A, ARHGAP20, ARHGAP22, ARHGAP29, ARHGAP30, ARHGAP4, ARHGAP9, ARHGEF10L, ARHGEF11, ARHGEF16, ARHGEF2,
ARID1A, ARID5B, ARL4C, ARL4D, ARL5C, ARL6IP4, ARL6IP5, ARMC5, ARTN, AS3MT, ASAP2, ASB16, ASB2, ASGR1, ASH1L, ATAD3A, ATAD3B, ATG2A, ATG4C, ATOH7, ATP13A2, ATP1A1, ATP2A1, ATP2B4, ATP6V0B,
ATP8B2, ATP9A, ATRIP, ATXN2, ATXN7L3, AUH, AURKAIP1, AVP, AVPI1, AXIN2, B2M, B3GAT3, B3GNT8, B4GALNT4, B4GALT2, B4GALT4, BAG3, BAIAP2, BAIAP3, BARX2, BATF3, BAZ1A, BAZ2A, BCAR1, BCL11A,
BCL11B, BCL6B, BCL9L, BCORL1, BEST2, BEST4, BGLAP, BHLHA9, BHLHE41, BIRC7, BLCAP, BLOC1S1, BMI1, BMP6, BMP8A, BNIP3, BRD1, BRD4, BRI3BP, BRIX1, BRMS1L, BRSK1, BSCL2, BSDC1, BST2,
BTF3L4, C1QL1, C1QL3, C2CD4C, C2CD4D, C3, CA14, CA9, CABLES1, CABLES2, CABP7, CACNG8, CACYBP, CADM1, CADM3, CALCA, CALCB, CALM1, CALY, CAMK1G, CAMKK1, CAMTA1, CAPRIN1, CAPZB, CARS2,
CASP7, CASP9, CASZ1, CATSPER1, CAV1, CBLC, CBY3, CC2D1B, CCDC106, CCDC17, CCDC18, CCDC28B, CCDC42, CCDC6, CCDC85A, CCDC88B, CCND1, CCND2, CCNJ, CCNT1, CCNY, CD151, CD160, CD1D, CD248,
CD44, CD46, CD58, CD59, CD72, CD79B, CD81, CD82, CDC20, CDC42, CDC42BPG, CDC42EP2, CDC42EP4, CDC42EP5, CDC42SE1, CDC50B, CDH13, CDH2, CDK11A, CDK2AP1, CDK6, CDKL1, CDKN1C, CDKN2C, CDR2,
CDSN, CEBPB, CELSR2, CENPL, CENPV, CEP170, CEP55, CEP97, CFAP144, CGB5, CH25H, CHD1, CHD1L, CHD4, CHD5, CHD9, CHEK1, CHMP6, CHRND, CHST3, CHST7, CHSY1, CHTF8, CIDEB, CITED1,
CITED4, CKB, CKS1B, CLCC1, CLCN1, CLDN5, CLEC11A, CLIC1, CLK3, CLN3, CLSPN, CLSTN1, CMIP, CMTM3, CNIH3, CNN1, CNN3, CNOT12, CNOT2, CNP, CNTN1, COG1, COL11A1, COL16A1, COL17A1,
COL20A1, COL24A1, COL2A1, COL9A2, COL9A3, COMP, COMTD1, COPZ1, CORO6, COXFA4L2, CPT1A, CPT2, CRABP2, CRAT, CRCT1, CREBBP, CREBZF, CREG2, CRH, CRIP2, CRLS1, CRTC2, CSF3, CSK, CSMD2,
CSNK1E, CSRP1, CTDSP2, CTSK, CTSW, CTTNBP2NL, CTU2, CUEDC1, CX3CL1, CYC1, CYP1A1, CYP1B1, CYP24A1, CYP26A1, CYP26B1, CYP26C1, CYP27B1, DAB1, DAGLA, DAXX, DBNDD1, DBP, DBX1, DCAF11, DCBLD2,
DCC, DCDC2, DCUN1D4, DDAH1, DDB2, DDI2, DDIT4, DDOST, DDR1, DDX20, DDX21, DDX27, DDX3X, DDX59, DDX6, DEAF1, DEDD, DENND1B, DENND4B, DFFA, DFFB, DGKZ, DHDDS, DHH, DIABLO,
DIP2B, DIP2C, DKK3, DLAT, DLG3, DLG4, DLX3, DNAH14, DNAH2, DNAJB1, DNAJB12, DNAJC11, DNAJC15, DNAJC16, DNAJC4, DNAJC6, DNAJC7, DNM3, DNTTIP2, DOCK7, DPH2, DPH5, DPM3, DRAM2, DRAP1,
DTX4, DUOX2, DUSP12, DUSP14, DUSP23, DUSP4, DUSP5, DUSP7, DVL1, DYNC1H1, DYNLT1, DYRK2, DYRK3, DZIP1, EBF4, ECE1, ECSIT, EDARADD, EDEM3, EDN2, EED, EEF1G, EFHD2, EFNA1, EFNA3,
EGR2, EHD1, EIF4EBP2, EIF4G3, EIF5, EIF5A, ELANE, ELAVL3, ELK3, ELN, ELOVL6, EMILIN3, EML3, EMP1, EMX2, EN1, ENAH, ENO1, ENSA, ENTPD2, ENTPD7, EPB41, EPB41L4B, EPHA2, EPHB2,
EPHB6, EPHX1, EPHX4, EPOR, ERAP2, ERC1, ERCC5, ERRFI1, ESAM, ESPN, ESYT1, ETNK2, ETS1, ETV2, EXOSC10, EXT1, EXTL3, EYA3, F11R, F3, FABP3, FABP6, FADD, FAF1, FAM111A,
FAM111B, FAM131C, FAM167B, FAM171A1, FAM181B, FAM53B, FAM78B, FANCE, FASN, FAT1, FAT2, FBLIM1, FBXL15, FBXO2, FBXO27, FBXO32, FBXO34, FBXO42, FBXO6, FCER1G, FCN3, FDXR, FERMT3, FES, FGF3,
FGF8, FGF9, FGFR1, FHAD1, FIBCD1, FIGNL2, FJX1, FKBP5, FLI1, FLVCR2, FMNL3, FN1, FNBP1L, FNBP4, FNDC5, FOLH1, FOSL1, FOSL2, FOXA2, FOXB1, FOXC2, FOXD2, FOXE3, FOXG1, FOXH1,
FOXK2, FOXO1, FOXQ1, FRRS1, FSTL1, FSTL3, FTH1, FTL, FUCA1, FUT7, GADD45A, GAL3ST2, GALC, GALE, GALNT2, GALNT4, GALR2, GANC, GATA6, GBP2, GCAT, GCHFR, GDAP2, GDF15, GDF5,
GDI2, GDNF, GFAP, GFI1, GGT5, GIPC2, GIT1, GJB3, GJB5, GJB6, GJC2, GJD4, GLI1, GLI3, GLIS1, GLRX3, GLTPD2, GLUD1, GMEB1, GMNN, GNAI3, GNAT1, GNB1, GNG12, GNG4,
GOLGA7B, GP1BA, GPATCH3, GPBP1L1, GPC1, GPC6, GPHRA, GPN2, GPR148, GPR153, GPR157, GPR158, GPR62, GPRC5C, GPS2, GPX4, GRB7, GRHL3, GRIA2, GRIK3, GRIN2D, GRIN3B, GRM5, GRWD1, GSG1,
GTF2A1, GTF2IRD1, GTF3A, GTPBP2, GUCY1A2, GXYLT1, H6PD, HAND1, HAPLN1, HAS1, HAX1, HBZ, HCN2, HCN3, HDGF, HECTD3, HEG1, HEMK1, HEPN1, HES2, HES3, HES4, HES5, HEY1, HEY2,
HHAT, HHIPL2, HIC1, HIP1R, HIVEP3, HK1, HK2, HKDC1, HMBS, HMGB1, HMGB3, HMGCL, HMX2, HMX3, HNRNPR, HOOK2, HOXA3, HOXC11, HOXC12, HOXC4, HP1BP3, HPCA, HPCAL4, HPD, HPS6,
HPSE2, HRK, HS3ST2, HSD11B2, HSPB1, HSPB7, HSPG2, HSPH1, HTR1D, HTR3A, HTR7, HTRA1, HYAL2, ICMT, ID1, ID3, IER5, IFFO2, IFI16, IFITM2, IFITM3, IFRD1, IGDCC4, IGF1R, IGFBP5,
IGSF10, IGSF21, IGSF9, IL12B, IL15RA, IL17REL, IL4, IL6R, ILF2, ING1, INSRR, IP6K2, IP6K3, IPMK, IRF2BP2, IRX3, ISG15, ISG20L2, ITGA5, ITGB1, ITGB5, ITGB7, ITPK1, ITPKB, ITPR2,
ITPRIP, IVL, JAG2, JARID2, JAZF1, JMY, JTB, JUNB, KANK4, KAZALD1, KCNA2, KCNC1, KCNC4, KCND3, KCNH3, KCNH5, KCNIP2, KCNIP3, KCNK13, KCNK4, KCNK7, KCNK9, KCNMA1, KCNMB4, KCNN1,
KCNN4, KCNQ4, KCTD21, KCTD3, KDM1A, KDM2A, KDM4A, KDM5B, KHDRBS1, KIAA1217, KIAA2013, KIF11, KIF14, KIF18A, KIF1B, KIF26A, KIF2C, KISS1, KISS1R, KLF1, KLF12, KLF5, KLHDC7A, KLHL17, KLHL21,
KLHL27, KLHL35, KRT14, KRT34, KRT5, KRT6A, KRT7, KSR2, KTI12, L3MBTL3, LAD1, LAMB3, LATS2, LAYN, LBR, LBX1, LCOR, LDHA, LDLR, LDLRAP1, LEMD3, LENG9, LEPROT, LGALS3, LGALS4,
LGI2, LGR4, LGR6, LGTN, LHX1, LIMD1, LIN28A, LIN7A, LMNA, LMO1, LMO3, LMO4, LMTK3, LOC728392, LOXL1, LOXL4, LPIN1, LPIN2, LPXN, LRFN4, LRFN5, LRP10, LRP4, LRP5, LRP8,
LRRC10B, LRRC41, LRRC42, LRRC47, LRRC8B, LRRC8C, LSM10, LTBP3, LYPD1, LYPD3, LYPLA2, LYSMD4, LZTS1, LZTS2, MAD2L2, MADD, MAFK, MAML2, MAML3, MAN1C1, MAN2A2, MANEAL, MAP1S, MAP3K6, MAPK1,
MAPK3, MAPK7, MAPKAPK2, MAPKAPK3, MARCKSL1, MARVELD1, MAT2B, MAZ, MBP, MCOLN2, MCOLN3, MCRS1, MDGA2, MDM4, MECOM, MED15, MED18, MEF2D, MEGF6, MEIG1, MEIS1, METRN, MEX3A, MEX3D, MFAP2,
MFN2, MFSD2A, MGA, MGAT1, MGAT5B, MGP, MGST1, MIA3, MIB2, MICAL2, MIER2, MIIP, MKX, MLLT3, MLXIP, MLXIPL, MMP14, MMP15, MMP17, MMP2, MMP23B, MMP28, MORN1, MOV10, MPND,
MPO, MPP2, MPV17, MRC2, MRI1, MRPL14, MRPL20, MRPL23, MRPL37, MRPL4, MRTO4, MST1, MST1R, MT1E, MTA1, MTA2, MTAP, MTF2, MTG1, MTHFD1L, MTHFR, MTR, MUC1, MUC2, MUC6,
MUL1, MVP, MXRA8, MYBPC3, MYBPH, MYCBP, MYCBP2, MYEOV, MYL10, MYL6, MYO1C, MYO1E, MYO1G, MYOD1, MYOM3, MYT1, NADK, NAGS, NANOS1, NAV1, NBL1, NBPF1, NBPF15, NBPF3, NCAM1,
NCDN, NCKAP5L, NDUFS3, NDUFS5, NECAP2, NEDD4L, NEGR1, NEIL1, NEIL2, NEK2, NEK6, NEK7, NELL2, NETO2, NEU2, NEUROD2, NFAM1, NFATC4, NFIA, NFIC, NFIL3, NFRKB, NGB, NGF, NGFR,
NHLH2, NHSL3, NIPA2, NIPAL3, NKAIN2, NKX2-1, NKX2-8, NLK, NME3, NMNAT2, NOL9, NOM1, NOMO2, NOTCH2, NOXA1, NOXO1, NPAS2, NPAS3, NPC1, NPHP4, NPL, NPTX2, NPW, NR2F2, NR4A1,
NR4A2, NRBF2, NRBP2, NSFL1C, NSUN4, NT5M, NTN5, NTNG1, NTRK1, NUAK1, NUAK2, NUDC, NXPH4, OAZ1, OBSCN, OLFML2B, OMA1, ONECUT3, OPN3, OPRD1, OR2L13, ORAI1, OSBPL9, OTUD3, OXCT2,
P2RX1, P4HA1, PADI2, PADI3, PADI6, PAFAH1B1, PAFAH2, PAICS, PANK1, PANK4, PANX1, PAPSS2, PAQR6, PAQR7, PARD3, PARK7, PARM1, PARP6, PARVA, PAX2, PAX6, PC, PCBD1, PCDH8, PCID2,
PCSK1, PCSK9, PDE2A, PDE3B, PDE4B, PDE4C, PDE5A, PDGFA, PDGFB, PDGFRA, PDIK1L, PDK2, PDPN, PDS5B, PDZD7, PEA15, PEG10, PELI3, PELP1, PER1, PER3, PEX10, PEX14, PFDN2, PGAM1,
PGAP1, PGD, PHACTR4, PHAX, PHC2, PHC3, PHF10, PHF12, PHF13, PHF21A, PHGDH, PHLDA3, PHOX2B, PHRF1, PHYH, PI4KB, PIAS3, PIF1, PIGC, PIGK, PIGV, PIK3CD, PIK3IP1, PIK3R3, PINK1,
PIP5K1A, PITX1, PKNOX2, PLA2G1B, PLAC9, PLAU, PLAUR, PLEK2, PLEKHA1, PLEKHA2, PLEKHA4, PLEKHA5, PLEKHA7, PLEKHF1, PLEKHG2, PLEKHG4, PLEKHG5, PLEKHH3, PLEKHN1, PLEKHO1, PLOD1, PLTP, PLXNB1, PLXNB2, PLXNC1,
PNMT, PODN, POFUT4, POGZ, POLD4, POLR1B, POLR2E, POLR2L, POLR3C, POP5, POP7, POU3F1, POU3F2, POU3F3, PPCS, PPFIBP1, PPIH, PPL, PPM1N, PPP1CA, PPP1CC, PPP1R13L, PPP1R14B, PPP1R15A, PPP1R1B,
PPP1R9A, PPP2R2B, PPT1, PPTC7, PRCD, PRDM12, PRDM7, PRDX1, PREB, PRICKLE3, PRKAA2, PRKACA, PRKCG, PRKD2, PRMT1, PRMT6, PRMT8, PRNP, PROC, PRPF18, PRPF3, PRPF38B, PRPH, PRPSAP2, PRR7,
PRRX1, PRTG, PRX, PSEN2, PSMB4, PSMD12, PSMG3, PSRC1, PSTK, PTBP2, PTCH2, PTDSS2, PTGES, PTGFRN, PTK6, PTP4A2, PTPN14, PTPRE, PTPRF, PTPRG, PTPRH, PTPRJ, PTPRU, PTX3, PUSL1,
PWWP2B, PYCR2, PYGB, RAB24, RAB34, RAB35, RAB3GAP2, RAB40C, RABAC1, RABGGTA, RAD54L, RANGAP1, RAP2C, RASIP1, RASSF10, RASSF4, RASSF5, RBBP7, RBBP8, RBCK1, RBM38, RBM8A, RBMXL1, RBP7, RCAN3,
RCC1, RCOR2, RCOR3, RDH12, RDH5, REPIN1, RERE, REST, RFWD3, RFX2, RFX7, RGS12, RHBDF2, RHBDL3, RHCG, RHOBTB2, RHOC, RHOD, RHOF, RILP, RIMBP3, RIMKLA, RIMS3, RLN3, RNASEL,
RNF121, RNF126, RNF149, RNF207, RNF216, RNF220, RNF43, RNH1, RNPC3, RNPEPL1, ROBO3, ROBO4, ROR1, RPL10A, RPL11, RPL13, RPL22, RPL36, RPRD2, RPS6KA1, RPUSD1, RRAD, RRBP1, RRM2, RRP12,
RSBN1, RUMY2, RUMY4, RUNX3, S100A1, S100A10, S100A11, S100A14, S100A2, S100A3, S100A4, S100A5, S100A6, S100A9, S1PR1, S1PR4, SACK1A, SAMD10, SAMD11, SAMD13, SAMD4B, SAMHD1, SATB2, SCAF1, SCARB1,
SCARF1, SCN4A, SCNN1D, SCPEP1, SCYL3, SDC1, SDC3, SDCBP2, SDF4, SDHB, SEC14L1, SEC24C, SEC31B, SECTM1, SELENBP1, SEMA3B, SEMA6A, SEMA7A, SERINC2, SERPINA1, SERPINA3, SERPINF2, SERPINH1, SESN2, SF1,
SF3A3, SFMBT1, SFPQ, SFRP1, SFRP2, SFRP5, SFT2D2, SFTPC, SFXN3, SGCZ, SGIP1, SH2B3, SH2D4B, SH2D5, SH3BGRL3, SH3GLB1, SH3PXD2A, SH3RF2, SHF, SIGIRR, SIRPB2, SIRT1, SIX4, SKI, SLC14A2,
SLC16A1, SLC16A3, SLC16A8, SLC22A15, SLC25A10, SLC25A16, SLC25A22, SLC25A33, SLC25A35, SLC25A6, SLC26A6, SLC27A1, SLC27A3, SLC27A5, SLC29A1, SLC2A5, SLC30A10, SLC30A3, SLC30A7, SLC34A3, SLC35C1, SLC35D1, SLC35F3, SLC37A2, SLC37A4,
SLC43A3, SLC44A3, SLC4A1, SLC4A11, SLC6A17, SLC6A4, SLC6A8, SLC6A9, SLC7A14, SLC9A1, SLIT3, SLK, SLPI, SMG7, SMNDC1, SMPDL3A, SMPDL3B, SMUG1, SMURF1, SNAPC4, SNCG, SNRPG, SNTG1, SNUPN, SNX18,
SNX22, SNX33, SNX5, SNX7, SOAT1, SOCS2, SOST, SOX15, SOX4, SP8, SPATA1, SPATA6, SPATS2, SPINT2, SPOCK2, SPON1, SPRN, SPRY1, SPSB1, SPSB2, SPTAN1, SREBF1, SRGAP3, SRM, SRP54,
SRRM1, SSBP3, SSBP4, SSH1, SSH2, SSTR1, SSU72, ST3GAL2, ST3GAL3, ST3GAL4, ST6GALNAC3, ST8SIA4, STC2, STK35, STK40, STMN1, STRA6, STUB1, STX12, STX1A, STXBP3, SUFU, SULF2, SVIL, SYCP2,
SYF2, SYNC, SYNCRIP, SYNGR1, SYPL2, SYT6, SYTL1, TACSTD2, TADA2B, TAF12, TAF5, TAL1, TAOK3, TARBP1, TARBP2, TARDBP, TAS1R3, TBC1D10B, TBC1D12, TBC1D2B, TBC1D8, TBCE, TBPL1, TBX15, TCEA3,
TCF3, TCF7L2, TEAD1, TESK2, TET1, TEX264, TFAP2A, TFAP2E, TFE3, TFEB, TGFB1, TGFB2, TGFBR3, TGM6, THAP3, THOC6, THRA, THRAP3, THSD1, THY1, TINAGL1, TIPE2, TIPIN, TJP2, TLR6,
TM9SF1, TMC8, TMCO4, TMEM102, TMEM107, TMEM109, TMEM132A, TMEM14C, TMEM150A, TMEM167B, TMEM200B, TMEM201, TMEM222, TMEM278, TMEM39B, TMEM50A, TMEM51, TMEM53, TMEM54, TMEM59L, TMEM80, TMEM95, TMSB10, TMTC1, TMTC2,
TNFAIP1, TNFRSF14, TNFRSF18, TNFRSF25, TNFRSF9, TNK2, TNKS2, TNNI3, TNPO2, TNS4, TOB1, TOP2B, TOR3A, TP53BP2, TP73, TPM1, TPM4, TPRG1L, TRAF1, TRAF3IP2, TRIM11, TRIM26, TRIM28, TRIM29, TRIM3,
TRIM47, TRIM56, TRIM6-TRIM34, TRIM7, TRIM9, TRIOBP, TRIP10, TRIP6, TRIT1, TRNP1, TRPC6, TRPV3, TSC22D1, TSC22D4, TSHZ1, TSLIG1, TSPAN16, TSPAN2, TSSC4, TTC22, TTC4, TTC9C, TTL, TTLL3, TUBB,
TUBB3, TUBGCP6, TXLNA, TXNDC12, TXNRD1, TYMP, TYSND1, UAP1, UBA1, UBASH3B, UBC, UBE2E1, UBE2E3, UBE2G1, UBE2J2, UBE2V1, UBE4B, UBIAD1, UBR4, UCN, UGP2, ULK1, UNC13A, UROD, USF1,
USP1, USP22, USP28, USP33, USP46, VAMP3, VASN, VAX1, VCAN, VCP, VDAC2, VEGFB, VENTX, VIM, VKORC1, VPS13D, VPS36, VPS37B, VPS37D, VSIG10L, VSTM2B, VSX2, VTCN1, VWA1, VWA5B1,
VWCE, WAC, WASF2, WBP2, WBP4, WDR11, WDR18, WDR25, WDR37, WDR41, WDR47, WDR74, WDR90, WIPI1, WLS, WNT1, WNT10B, WNT11, WNT3A, WNT4, WNT5A, WNT7B, WSB1, WWTR1, XKR8,
YBX1, YBX2, YEATS4, YRDC, YTHDF2, YY1, ZBP1, ZBTB17, ZBTB25, ZBTB40, ZBTB42, ZBTB47, ZBTB48, ZBTB8A, ZBTB8B, ZC3H10, ZC3H12A, ZC3H7A, ZDHHC18, ZFAND6, ZFPM1, ZFYVE9, ZIC1, ZMPSTE24, ZMYM1,
ZMYM5, ZMYM6, ZMYND11, ZMYND8, ZNF101, ZNF219, ZNF236, ZNF33B, ZNF362, ZNF398, ZNF436, ZNF469, ZNF516, ZNF567, ZNF593, ZNF664, ZNF672, ZNF683, ZNF688, ZNF697, ZNF7, ZNF710, ZNF827, ZNFX1, ZSWIM5

Gene list: UBF1/2 26484160 Chip-Seq HMEC-DERIVED Human
Study: PMID:26484160
